Transcription factor: SP100 (SP100 nuclear body protein)
Species: Homo sapiens
Database: ChEA3 tissue library, lymphatic
Content: genes co-expressed with the factor in samples of this tissue

Co-expressed genes (300):
ATF7IP, GVINP1, AFF3, ANKRD44, SP140L, RESF1, SAMD9L, XAF1, CYSLTR1, TRIM38, RCSD1, HTN3, CTC-281F24.3, TRIM22, INPP5D, TRAF5, NCOA3, KDM4C, ANKRD12, SP110, STX7, IFI44L, CCDC141, TCEANC2, TRANK1,
NPIPB9, PARP14, WBP2NL, CNTRL, WDFY2, PPM1K, DCLRE1C, CCR6, POU5F2, AC008565.1, TUT4, BTBD6P1, PARP15, DBNL, ORAI2, SETX, C4orf36, ZNF66, ZNF226, LINGO3, TMEM78, ZNF506, LPAR5, AC141586.5, ZNF619,
FNDC9, ZNF585A, ARID1B, SHISAL2A, CENPC, PARP11, METTL21A, USF3, MYCBP2, XKR6, YES1P1, TTC21A, CRYBB2P1, ZNF737, BTLA, SYNRG, DMTF1, DENND3, ZNF493, ZNF594, UGT8, CTB-133G6.1, ZNF292, LNPEP, FCRL1,
ZNF318, DOCK8, ORC4, GS1-124K5.2, RP5-1198O20.5, KCNV1, LDHAL6CP, SPDYE3, CHD2, RIPOR2, ZNF100, TMEM182, ATP5MC2P3, RP11-307A17.2, CTD-2179L22.1, PPP5D1P, NUTM2G, BOD1L1, ZNF791, ZNF430, SPG11, ZNF26, BLOC1S6, ZNF107, PHC3,
ZNF207, REXO1L1P, ITSN2, TLR1, BPTF, ZNF660, LRRTM4, NEMF, PDE6A, ZNF7, SHPRH, TAMM41, ATF7IP2, MARCHF1, ZNF527, ARL17B, MAST3, ZNF233, ESR2, ZDHHC4P1, RHD, DENND4A, COL19A1, AC002400.1, KAT7,
RP11-34E5.4, LPIN1, ATP9B, ATP2B1, WDPCP, SLC2A11, SCAF11, CTD-2521M24.4, TSSC2, XKR9, ASB14, TEC, NBR2, CEP135, LINC02898, VPS13B, TMEM154, MIDEAS, KMT2E, ZNF708, DOCK10, BIRC3, L2HGDH, TLR6, SAMD9,
PCDHA9, YWHAQP5, DNAJC16, ATAD2B, ICOSLG, SLC3A1, C1GALT1, ZKSCAN3, AC017035.2, NPM1P37, LRRC37A2, ARID1A, ARL17A, TBCK, DEPDC5, NPAT, SPDYE10, SP140, RPL32P3, TRIM34, ZNF827, CACNG8, STAG3L2, OGG1, INPP5B,
TMEM156, ZNF141, SLC24A2, IL16, RP11-386I23.1, JMJD1C, LRRC18, RP11-468E2.4, CFLAR, BRD10, CLNK, ZBP1, HECTD4, RRP8, SMG1P5, RAD9B, ODCP, ZNF285, ITPR1, TNRC6B, RP11-33O4.2, ZSCAN30, ESCO1, ZNF333, ZNF674,
CCDC97, CYB5R4, ZNF253, CA6, ZFC3H1, ZNF721, STAP1, TBC1D8B, TYW5, RP11-111M22.2, HINFP, LAPTM5, SMG1, AP000769.1, DOCK2, IGKV3D-11, TASL, CRLF3, VTI1A, LRRC37A4P, PRRC2C, MORC4, HLA-DQA1, MS4A1, OGA,
CEP43, FCHSD2, ATM, RP11-454F8.2, TLR7, RP11-10L12.2, MGAT5, GPR18, GPR83, RP11-16E23.4, ZNF814, AC109486.1, GSG1, RNPC3, HSPBAP1, MTND1P10, ELMO1, DDHD1, RP11-511H9.3, BANK1, ZNF793, AC017081.1, AC017081.3, TTN, COA1,
C12orf42, RP11-564A8.4, MICAL3, AKAP9, GPR82, PARVG, ZNF568, PPIP5K2, ZNF90P1, ZNF439, PTPN2P1, ST6GAL1, POLH, ZNF85, ZNF37BP, ZNF585B, RP11-564A8.8, MPV17L, SLC22A20P, PGBD2, MTCO1P11, XRRA1, UPK3BP1, C2orf81, HHLA2,
ARL11, ZNF880, ZNF33A, ZNF234, WDFY4, ZNF236, CYB5R5, PRCD, LAT2, S100PBP, EHMT1, VPS13C, SPDYE11, RPL41P2, ZNF726, PCDHB1, FGD2, GRK3, RABGAP1L, RPAP2, ATP5MGL, XXBAC-BPG246D15.9, PTK2B, MAML1, NOS1
